Gene set: MP_INCREASED_MECHANICAL_NOCICEPTIVE_THRESHOLD
Species: Mus musculus
Database: MSigDB 2026.2.Mm, Mammalian Phenotype Ontology
Description: a higher than average point at which mechanical pain sensation is first detectable
Exact source: MP:0020955

Members (10):
Asah1, Atpsckmt, Gria1, Lpcat2, Mmp16, Ntrk1, Stmn2, Tecpr2, Usp14, Zfhx2
